# cerebral atherosclerosis

Organism: Xenopus laevis
Source: Alliance of Genome Resources disease annotations
Evidence codes: IEA electronic annotation

An atherosclerosis of the cerebral vasculature.

Associated genes (2):
- kalrn.L (kalirin RhoGEF kinase L homeolog): implicated via orthology, IEA based on KALRN (Hsa)
- kalrn.S (kalirin RhoGEF kinase S homeolog): implicated via orthology, IEA based on KALRN (Hsa)

Identifier: DOID:12720
Synonyms: cerebral atheroscleroses
Parent terms: is a atherosclerosis
